# GO0015671 oxygen transport

Organism: Mus musculus
Source: miEAA, miRWalk GO mature

microRNAs (1):
mmu-miR-190a-5p
